HP_STEREOTYPIC_MOVEMENTS_OF_FACE_AND_HEAD
Homo sapiens, MSigDB 2026.2.Hs, Human Phenotype Ontology

Stereotypic movements of face and head. Abnormal movements of face and head. []

Exact source: HP:5200017

Members (100):
PTRHD1, GRIK2, CRB1, FOXG1, GDF6, CRELD1, IFT140, MAP2K2, KAT5, DYRK1A, SHANK3, RDH12, CEP290, DPAGT1, RPGRIP1, ADNP, SNRPN, TM2D3, IMPDH1, SPTBN1, LCA5, RAI1, DHX30, PCYT1A, HNRNPK,
VPS13A, GLYCTK, GUCY2D, LRAT, USP45, ATG7, NTNG1, CDKL5, WDR83OS, CERT1, RHOBTB2, IQCB1, MECP2, SVBP, AHDC1, PUS7, CACNA1B, GRIN1, TULP1, PRPH2, UBE3A, PIGF, ITPR1, NTNG2, CAMK2B,
BRAF, TAOK1, SPATA7, HTT, RNU2-2, EEF1A2, ALMS1, CABP4, KCNJ13, NMNAT1, KIF15, CRX, RNU5B-1, AFF3, TPR, RERE, DDC, ZSWIM6, ANK3, GNB2, RNU4-2, OCA2, NEXMIF, PGAP3, GABBR2,
MBD5, YWHAZ, FEM1B, MYT1L, RPE65, MAP2K1, AIPL1, H4C5, SMC1A, ZFX, KRAS, EIF4A2, MAPK1, IKZF2, ZBTB18, ZEB2, RD3, SPOUT1, PDE2A, OTX2, TRAPPC9, KDM6B, TUBB4B, CACNA2D1, LGI1
